GO term: endocardial cushion to mesenchymal transition involved in heart valve formation
Species: Mus musculus
Database: Gene Ontology annotations
Description: A transition where an endocardial cushion cell loses apical/basolateral polarity, severs intercellular adhesive junctions, degrades basement membrane components and becomes a migratory mesenchymal cell that will contribute to the formation of a cardiac valve.
Identifier: GO:0003199
Synonyms: endocardial cushion to mesenchymal transition involved in valve formation
Parent terms: is a endocardial cushion to mesenchymal transition; part of heart valve formation
Aspect: biological process
Evidence codes: IGI genetic interaction; IMP mutant phenotype

Genes annotated directly (3):
- Efna1 (ephrin A1): involved in, IMP PMID:20960543
- Hey1 (hairy/enhancer-of-split related with YRPW motif 1): acts upstream of or within, IGI with Hey2 (occurs in heart) PMID:15680351
- Hey2 (hairy/enhancer-of-split related with YRPW motif 2): acts upstream of or within, IGI with Hey1 (occurs in heart) PMID:15680351
